Organism: Drosophila melanogaster
Source: FlyBase phenotype annotations (phenotypic class, or the anatomical structure affected) (part 1 of 2)
Aspect: phenotypic class

Genes whose perturbation gives this phenotype (549):
- tai: tai<BG01746> PMID:24931409
- puc: puc<E69-F> (recessive) PMID:15766749
- shtd (shattered): shtd<3.γ> PMID:17689521
- egg: egg<10.1a> (recessive) PMID:17500594
- l(3)S147804: l(3)S147804<S147804> (recessive) PMID:9409831
- Arfip: Arfip<71> PMID:23596322; Arfip<12> PMID:23596322
- l(4)102CDj: l(4)102CDj<3> (recessive) PMID:4208793; l(4)102CDj<3> (recessive); l(4)102CDj<2> (recessive); 3 more
- l(4)102CDu: l(4)102CDu<1> (recessive); l(4)102CDu<1> (recessive) PMID:5569209; l(4)102CDu<1> (recessive) PMID:4208793; 8 more
- Pvf1: Pvf1<EP1624> PMID:12446570
- lin-28: lin-28<Δ1> PMID:29908237
- l(1)rp2: l(1)rp2<1>
- auk: auk<2R-4> (recessive) PMID:9136017; auk<unspecified> (recessive) PMID:9136017
- Mmp1: Mmp1<W439stop> PMID:19196956; Mmp1<Q273stop> PMID:16210248; Mmp1<Q112stop> PMID:21669931; 1 more
- Ddc: Ddc<ts2> (recessive, heat sensitive) PMID:2989656
- l(3)S061308: l(3)S061308<S061308> (recessive) PMID:9409831
- dor: dor<1> (heat sensitive)
- Dark: Dark<82> PMID:16540507; Dark<4> PMID:16533943; Dark<3> PMID:16533943; 38 more
- out: out<4> (recessive) PMID:12242239; out<5> (recessive) PMID:12242239
- l(1)TK243: l(1)TK243<1> (recessive) PMID:1516819
- Pex5: Pex5<MI06050> PMID:30389805
- CTCF: CTCF<GE24185> PMID:30021792
- Dic61B: Dic61B<ms21> (temperature conditional) PMID:22145020; Dic61B<c05439> (temperature conditional) PMID:22145020; Dic61B<f07138> (temperature conditional) PMID:22145020
- l(2)gl: l(2)gl<4> (recessive)
- Raf: Raf<PB26> (recessive) PMID:8375330; Raf<7> (recessive) PMID:6437900; Raf<1> PMID:8013459; 2 more
- Moe: Moe<G0323> (recessive) PMID:15371338
- l(1)3Ec: l(1)3Ec<3> (recessive) PMID:2499512
- fliG: fliG<3> (cold sensitive); fliG<2> (cold sensitive); fliG<1> (cold sensitive); 1 more
- Hmgcr: Hmgcr<unspecified> (somatic clone) PMID:14960281
- Rbf: Rbf<Δ14> PMID:16082225
- Dcp-1: Dcp-1<ΔN.GMR> PMID:19737742
- Wedge: Wedge<1> (recessive) PMID:8078468
- Hsp110: Hsp110<1> (recessive)
- tak (takahe): tak<82-8> (recessive) PMID:9136017
- l(1)dh2: l(1)dh2<1> (recessive) PMID:2499512
- dco: dco<VIII> (recessive) PMID:9674431; dco<j3B9> PMID:19339815; dco<S091510> (recessive) PMID:9409831; 2 more
- ttk: ttk<69.hs> (heat sensitive) PMID:7748559
- ey: ey<l2> (recessive) PMID:5569209; ey<l3> (recessive); ey<l2> (recessive); 6 more
- eyg (eyegone): eyg<M3-12> (recessive) PMID:12756177
- Ada2b: Ada2b<d842> PMID:19740772; Ada2b<1> (recessive) PMID:15340070; Ada2b<2> (recessive) PMID:15340070
- S(CycE[JP])3.2: S(CycE<JP>)3.2<59S26> (recessive) PMID:15454540; S(CycE<JP>)3.2<44S18> (recessive) PMID:15454540; S(CycE<JP>)3.2<41S13> (recessive) PMID:15454540; 3 more
- Lis-1: Lis-1<k13209> PMID:10559989
- l(1)2Ea (lethal (1) 2Ea): l(1)2Ea<5> PMID:6479445
- costakink: costakink<33> (recessive) PMID:2499512
- mys: mys<ts93> (heat sensitive) PMID:6811687
- ver: ver<S147910> (recessive) PMID:9409831
- scaf: scaf<PBss> (recessive) PMID:15342518
- bun: bun<k09036> (recessive) PMID:7789767
- l(4)102CDl: l(4)102CDl<1> (recessive); l(4)102CDl<1> (recessive) PMID:4208793
- eEF1gamma: eEF1γ<A28> (recessive) PMID:19841092
- l(3)S115415: l(3)S115415<S036809> (recessive)
- hd: hd<Ff> (recessive); hd<Ff>
- jbug: jbug<30> PMID:34173831; jbug<133> PMID:34173831
- nbs (nbs): nbs<1> (recessive) PMID:16203987; nbs<M7> (recessive) PMID:18772376
- l(3)S048301a: l(3)S048301a<S048301a> (recessive) PMID:9409831
- l(1)17Aa: l(1)17Aa<9130> (recessive) PMID:1551578
- ft: ft<7> (recessive) PMID:3417051; ft<9>; ft<8> PMID:16687445; 14 more
- dsh (dishevelled): dsh<B>
- l(3)S122407b: l(3)S122407b<S122407b> (recessive) PMID:9409831
- EndoA: EndoA<EP464> (recessive) PMID:11955450
- RecQ4 (RecQ4 helicase): RecQ4<14> (recessive) PMID:19572017
- l(3)S014917b: l(3)S014917b<S014917b> (recessive) PMID:9409831
- l(3)S147402: l(3)S147402<S147402> (recessive) PMID:9409831
- dock: dock<3> (recessive) PMID:8646773; dock<04723> (recessive) PMID:8646773; dock<13421> (recessive) PMID:8646773
- l(1)11Ec: l(1)11Ec<1> (recessive) PMID:2499512
- dpa: dpa<1> (recessive) PMID:7489728
- polo (polo): polo<C3> (recessive) PMID:10581285; polo<DD2> (recessive) PMID:8913753; polo<S132408> (recessive) PMID:9409831; 2 more
- rasp: rasp<T392> (recessive) PMID:11509241; rasp<3> (recessive) PMID:1916243; rasp<MS1> (recessive) PMID:11748147; 11 more
- Arl1: Arl1<2> PMID:24610947; Arl1<1> PMID:24610947
- l(4)102ABf: l(4)102ABf<3> (recessive) PMID:4208793; l(4)102ABf<3> (recessive); l(4)102ABf<4> (recessive); 5 more
- ado: adolescent<3B> (recessive) PMID:1551578
- rngo: rngo<GE3956> (recessive) PMID:21444692
- Hipk: Hipk<2> (recessive) PMID:19013449; Hipk<BG00855> (recessive) PMID:19013449; Hipk<3> (recessive) PMID:19013449
- scu: scu<4058> PMID:8052239; scu<A>; scu<174> PMID:8052239; 1 more
- l(3)S023825: l(3)S023825<S023816> (recessive) PMID:9409831; l(3)S023825<S023820> (recessive) PMID:9409831; l(3)S023825<S030004> (recessive); 3 more
- PolG2: PolG2<2> PMID:11917141; PolG2<1> PMID:11917141
- HDAC1: HDAC1<X5> PMID:18454196
- csw: csw<1> PMID:1638629; csw<7> PMID:1638629; csw<6> PMID:1638629; 6 more
- drl: drl<P456> (recessive) PMID:10359803
- dre4 (dre4): dre4<e55ts> (heat sensitive) PMID:8524239
- l(2)hst: l(2)hst<1> (recessive)
- l(3)S042806b: l(3)S042806b<S042806b> (recessive) PMID:9409831
- l(2)mbn: l(2)mbn<1>
- l(3)87Cb (lethal (3) 87Cb): l(3)87Cb<2> (recessive) PMID:17248986; l(3)87Cb<5> (recessive) PMID:17248986
- l(4)102EFa: l(4)102EFa<2> (recessive); l(4)102EFa<2> (recessive) PMID:4208793; l(4)102EFa<4> (recessive) PMID:4208793; 5 more
- Atg1: Atg1<EP3348> (recessive); Atg1<Δ3D> (recessive); Atg1<3> PMID:19144852; 3 more
- hby: hby<fg> (recessive) PMID:11342381
- l(1)G0178: l(1)G0178<G0178>
- Abl (Abl tyrosine kinase): Abl<3> PMID:28305958; Abl<1> (recessive) PMID:2502313; Abl<1> (recessive) PMID:8647396; 1 more
- mre11: mre11<unspecified> PMID:16203987; mre11<Δ35K1> (recessive) PMID:15296751
- l(3)68Ae: l(3)68Ae<1> (recessive) PMID:3082712
- ed: ed<lF20> (recessive) PMID:11171342; ed<k01102> (recessive) PMID:11171342; ed<slA12> (recessive) PMID:11171342; 1 more
- intro: intro<3> (recessive) PMID:2499511; intro<13> (recessive) PMID:2499511; intro<15> (recessive); 1 more
- cnk: cnk<sag32-3> (recessive) PMID:9927462; cnk<sag13L> (recessive) PMID:9927462; cnk<k16314> (recessive) PMID:9491068
- Cyp4g1: Cyp4g1<Δ4> (recessive) PMID:17136098; Cyp4g1<Δ14-9> (recessive) PMID:17136098
- hyd: hyd<37> (heat sensitive) PMID:7958417; hyd<35> PMID:7958417; hyd<34> (recessive) PMID:7958417
- atl: atl<2> (recessive) PMID:19341724
- l(3)S142909: l(3)S142909<S142909> (recessive) PMID:9409831
- en: en<enHSP2.-250bp> PMID:19675130
- l(1)TK111: l(1)TK111<1> (recessive) PMID:1516819
- l(1)rp3: l(1)rp3<1>
- Chchd3: Chchd3<S035313> (recessive) PMID:9409831
- l(3)71DEd: l(3)71DEd<E59> (recessive)
- l(1)G0046: l(1)G0046<G0046>
- l(3)R350: l(3)R350<1> PMID:825718
- l(1)TK309: l(1)TK309<1> (recessive) PMID:1516819
- rnh1: rnh1<78>; rnh1<78.41>
- l(1)air12: l(1)air12<1> (recessive) PMID:1907895
- l(3)77CDi: l(3)77CDi<N3> (recessive) PMID:10581285; l(3)77CDi<N2> (recessive) PMID:10581285
- l(2)k08407 (lethal (2) k08407): l(2)k08407<k08407> (recessive) PMID:9491068
- ball: ball<E107> PMID:16301329
- Art1: Art1<50> (recessive) PMID:18468516
- msk: msk<1> (recessive) PMID:12242240
- Lim1: Lim1<E9> PMID:10534618; Lim1<E4> PMID:10534618
- l(3)S008702: l(3)S008702<S068002> (recessive) PMID:9409831; l(3)S008702<S068002> (recessive); l(3)S008702<S100409> (recessive)
- l(2)k11560: l(2)k11560<k11560> (recessive) PMID:9491068
- 3R-C: 3R-C<3R-11> (recessive) PMID:9136017
- PCNA: PCNA<D-1368> (recessive, cold sensitive) PMID:10747065
- brk: brk<XA> (recessive) PMID:10052457
- Lsm10: Lsm10<G40E> (recessive) PMID:19620235
- fon: fon<Δ17A> (recessive) PMID:22885376; fon<Δ24A> (recessive) PMID:22885376; fon<MB11923> (recessive) PMID:22885376
- pho: pho<1> (recessive) PMID:11092813; pho<a> (recessive); pho<1> (recessive) PMID:4208793; 6 more
- br: br<npr-2> (recessive) PMID:2499512; br<npr-2> (recessive) PMID:6479445; br<npr-1> PMID:6479445; 18 more
- fs(1)h: fs(1)h<2> (heat sensitive) PMID:3007240; fs(1)h<6> (heat sensitive) PMID:3007240; fs(1)h<1> (heat sensitive) PMID:3007240
- l(3)68Ac: l(3)68Ac<1> (recessive) PMID:3082712
- l(1)6Dg: l(1)6Dg<1> (maternal effect) PMID:6479445; l(1)6Dg<1> (recessive) PMID:2499512
- unk: unk<R14> (recessive) PMID:1339381
- l(3)80Fg: l(3)80Fg<10> (heat sensitive) PMID:17246481
- ltr: ltr<fg> (recessive) PMID:11342381
- chm: chm<14> (recessive) PMID:12007422; chm<14> (recessive) PMID:16391236; chm<221> (recessive) PMID:12007422
- l(1)6Df: l(1)6Df<2> (recessive) PMID:2499512
- l(3)S147406a: l(3)S147406a<S147406a> (recessive) PMID:9409831
- l(3)S098202b: l(3)S098202b<S098202b> (recessive) PMID:9409831
- l(3)gl: l(3)gl<1>
- CSN5: CSN5<quo-1> (recessive) PMID:11779478; CSN5<quo-2> (recessive) PMID:11779478; CSN5<quo-3> (recessive) PMID:11779478
- Aef1: Aef1<BG01171a> PMID:24931409
- osa: osa<308> (somatic clone) PMID:19306864
- Trpml: Trpml<1> PMID:22863314; Trpml<1> (recessive) PMID:19041749; Trpml<2> (recessive) PMID:19041749
- Nct: Nct<ST4> PMID:16145661; Nct<ST1> PMID:16145661; Nct<ST3> PMID:16145661; 1 more
- ari-1: ari-1<5777> (recessive) PMID:10880484; ari-1<1199> (recessive) PMID:10880484; ari-1<4822> (recessive) PMID:10880484
- upd1: upd1<GMR.PB> PMID:14668372
- su(f) (suppressor of forked): su(f)<4> (recessive) PMID:2499511; su(f)<4> (recessive) PMID:2499512; su(f)<4> (heat sensitive) PMID:8846900
- l(1)TK101: l(1)TK101<1> (recessive) PMID:1516819
- bora: bora<18> (recessive) PMID:16890155; bora<15> (recessive) PMID:16890155
- l(2)40Fa: l(2)40Fa<2> (dominant) PMID:2111264; l(2)40Fa<1> (recessive) PMID:823073; l(2)40Fa<2> (recessive) PMID:823073
- lqf (liquid facets): lqf<S011027> (recessive) PMID:9409831
- Stat92E: Stat92E<85C9> (somatic clone) PMID:17079268
- l(1)G0384: l(1)G0384<G0384>
- l(1)air15: l(1)air15<1> (recessive) PMID:1907895
- l(3)S084014b: l(3)S084014b<S084014b> (recessive) PMID:9409831
- l(3)S081003: l(3)S081003<S147310> (recessive) PMID:9409831; l(3)S081003<S077008> (recessive) PMID:9409831
- ari-2: ari-2<07768> PMID:16880123
- how: how<r17> (recessive) PMID:9118803
- dia: dia<2> (recessive) PMID:7821209; dia<3> (recessive) PMID:7821209
- l(3)mbn: l(3)mbn<1>
- l(3)S136708: l(3)S136708<S136708> (recessive)
- lzb: lzb<fg> (recessive) PMID:11342381
- sd-3: sd-3<26> (recessive) PMID:14504225; sd-3<23> (recessive) PMID:14504225; sd-3<32> (recessive) PMID:14504225
- Awh: Awh<63Ea-E12> (recessive) PMID:7789770; Awh<4> (recessive) PMID:8582291; Awh<63Ea-1> (recessive) PMID:1916243; 1 more
- aurA: aurA<87Ac-3> (recessive) PMID:7720077; aurA<14641> PMID:17182871; aurA<8839> PMID:17182871; 8 more
- l(1)dd10: l(1)dd10<1> (recessive) PMID:2499512
- l(1)10Ba: l(1)10Ba<1>
- tefu: tefu<atm-6> PMID:19240120; tefu<unspecified> PMID:16203987; tefu<wk> (recessive) PMID:15296751; 11 more
- cass: cass<2L-5> (recessive) PMID:9136017; cass<unspecified> (recessive) PMID:9136017
- Kap3: Kap3<KP2> (recessive) PMID:14521834; Kap3<V6> (recessive) PMID:14521834; Kap3<V5> (recessive) PMID:14521834; 1 more
- tbi: tbi<160> PMID:9718674
- lncRNA:acal: lncRNA:acal<GS325ND3> PMID:25710168; lncRNA:acal<3> PMID:25710168; lncRNA:acal<2> PMID:25710168; 3 more
- dpn: dpn<1> PMID:1427077
- l(3)S019203: l(3)S019203<S001906b> (recessive) PMID:9409831; l(3)S019203<S100303> (recessive) PMID:9409831; l(3)S019203<S028108> (recessive) PMID:9409831
- PhKgamma: PhKγ<e32> (recessive) PMID:7808409; PhKγ<e57> (recessive) PMID:7808409
- l(3)S098916: l(3)S098916<S098916> (recessive) PMID:9409831
- scrib: scrib<1> (somatic clone) PMID:21397843
- aop: aop<pok-1> PMID:1495974; aop<pok-3> PMID:1495974; aop<pok-2> PMID:1495974
- Psn: Psn<I2> (recessive) PMID:10206647; Psn<B3> (recessive) PMID:10206647; Psn<K2> (recessive) PMID:10206647; 5 more
- qsm: qsm<05510> (recessive) PMID:21530261; qsm<1-17> (recessive) PMID:21530261
- Su(H): Su(H)<6> (recessive) PMID:19863271; Su(H)<IB115> (recessive) PMID:19863271; Su(H)<IB115> (recessive) PMID:1617730; 5 more
- Snoo (Sno oncogene): Snoo<SH1402> (recessive) PMID:16951053
- woc: woc<964> (recessive) PMID:16364909
- ab: ab<60M> (recessive) PMID:7498790; ab<G9> (recessive) PMID:7498790
- l(3)R159: l(3)R159<1> PMID:825718
- Pfas: Pfas<1-6> PMID:21441212; Pfas<3-20> PMID:21441212
- RfC4: RfC4<B12> (recessive) PMID:7789770; RfC4<B6> (recessive) PMID:7789770; RfC4<A18> (recessive) PMID:7789770; 1 more
- l(3)71EFa: l(3)71EFa<E51> (recessive); l(3)71EFa<E42> (recessive)
- abg: abg<S12> (recessive) PMID:1551578; abg<D13> (recessive) PMID:1551578
- l(3)S091801b: l(3)S091801b<S091801b> (recessive) PMID:9409831
- Pi4KIIIalpha: Pi4KIIIα<10> PMID:4631596
- CtBP: CtBP<03463> (recessive) PMID:9335599
- l(3)S102409: l(3)S102409<S102409> (recessive) PMID:9409831
- Spn28Dc: Spn28Dc<Δ2> (recessive) PMID:18801354; Spn28Dc<Δ2> PMID:22227521; Spn28Dc<Δ1> (recessive) PMID:18801354
- l(1)TK136: l(1)TK136<1> (recessive) PMID:1516819
- Tig: Tig<x> (recessive) PMID:9521906
- glu: glu<k06821a> (recessive) PMID:11267866
- l(2)k10210: l(2)k10210<k10210> (recessive) PMID:12902403
- l(3)S026203b: l(3)S026203b<S026203b> (recessive) PMID:9409831
- l(3)S000107: l(3)S000107<S019418> (recessive); l(3)S000107<S025132> (recessive)
- CycC: CycC<Y5> (recessive) PMID:17290221
- Kdm5: Kdm5<k06801> (recessive) PMID:21124823
- l(3)S101710: l(3)S101710<S101710> (recessive) PMID:9409831
- l(3)S044402: l(3)S044402<S044402> (recessive) PMID:9409831
- ken: ken<1>
- ctp: ctp<G0371> PMID:20080745; ctp<e55> (recessive) PMID:8898210; ctp<e73> (recessive) PMID:8898210
- mesB: mesB<S030302b> (recessive) PMID:9409831
- ftz-f1: ftz-f1<ex17> (recessive)
- Eps-15: Eps-15<EP2513> PMID:15798180
- rl: rl<6> (recessive)
- wek: wek<EX14> PMID:16782008
- SmD3: SmD3<k09037> PMID:8224829; SmD3<k13107> PMID:8224829
- mts: mts<299> (recessive) PMID:19502489
- daw: daw<3> PMID:17119022; daw<Δ2> PMID:17119022; daw<4> PMID:17119022
- l(2)k11512: l(2)k11512<k11512> PMID:8224829
- Treh: Treh<18> PMID:25003205; Treh<41> PMID:25003205
- dlt: dlt<dre1> (recessive) PMID:10102271; dlt<A1> PMID:14667407; dlt<C1> PMID:14667407; 1 more
- l(3)84Cb: l(3)84Cb<1> PMID:3095179; l(3)84Cb<2> PMID:3095179; l(3)84Cb<3> PMID:3095179
- Cul1: Cul1<k01207> PMID:16880123
- dpp: dpp<d26> PMID:2120113; dpp<d12> PMID:2120113; dpp<d35> PMID:2120113; 11 more
- l(3)S096703: l(3)S096703<S096703> (recessive) PMID:9409831
- l(3)S029910: l(3)S029910<S102910> (recessive) PMID:9409831; l(3)S029910<S029910> (recessive); l(3)S029910<S029910> (recessive) PMID:9409831
- DCP1: DCP1<442P> (recessive) PMID:16678775
- mir-ban: mir-ban<12> PMID:19343200
- mbo: mbo<05043> (recessive) PMID:10921908; mbo<S146507b> (recessive); mbo<S146507b> (recessive) PMID:9409831
- Lkb1: Lkb1<X5> PMID:16273080; Lkb1<4A4-2> PMID:16273080
- prc (pericardin): prc<3-548> PMID:29685999
- Mad: Mad<1> (recessive) PMID:7768443; Mad<12> (recessive) PMID:7768443; Mad<10> (recessive) PMID:7768443; 2 more
- l(3)82Fg: l(3)82Fg<1>; l(3)82Fg<1> (recessive)
- mxc: mxc<SO> (recessive) PMID:28306023; mxc<1> (recessive) PMID:12454071; mxc<1> (recessive) PMID:28306023
- l(3)S001917: l(3)S001917<S001917> (recessive) PMID:9409831
- Egfr: Egfr<top-EB> (recessive) PMID:8070664; Egfr<top-EB> (recessive) PMID:2515109; Egfr<top-ED16> (recessive) PMID:8070664; 3 more
- lig: lig<PP2> (recessive) PMID:12524348; lig<PP4> (recessive) PMID:12524348; lig<PP3> (recessive) PMID:12524348; 2 more
- wts: wts<e124> (recessive) PMID:7743921; wts<e26-1> (recessive) PMID:7743921; wts<P8> (recessive) PMID:9988268; 7 more
- l(1)1Bh: l(1)1Bh<8>; l(1)1Bh<5> (recessive) PMID:2503417; l(1)1Bh<8> (recessive) PMID:2503417
- blis: blis<2L-31> (recessive) PMID:9136017
- ras: ras<l1> (heat sensitive) PMID:5274440; ras<G0436>
- Orc2: Orc2<unspecified> (recessive)
- SkpA: SkpA<G49> (heat sensitive) PMID:12401167
- vn: vn<γ5> (recessive) PMID:8806825; vn<γ7> (recessive) PMID:8806825
- mahj: mahj<1> PMID:20644714
- Usp8: Usp8<KO> (somatic clone) PMID:22253573
- VhaPPA1-1: VhaPPA1-1<EP3504> PMID:15855386
- esg: esg<P1> (recessive) PMID:8375329
- SF2 (Splicing factor 2): SF2<3> PMID:16216235; SF2<4> PMID:16216235
- Csk: Csk<j1D8> (recessive) PMID:15254235; Csk<j1D8> (recessive) PMID:18061561
- Ser: Ser<Rx119> (recessive) PMID:8162853
- bs: bs<ex84> (recessive) PMID:8625824
- Rap1: Rap1<revG8> (recessive) PMID:2511069
- l(3)R52: l(3)R52<1> PMID:825718
- Dronc: Dronc<unspecified> (recessive) PMID:15800001; Dronc<L32> (partially) PMID:16362035; Dronc<I24> (partially) PMID:16362035; 1 more
- l(3)S023549: l(3)S023549<S023549> (recessive) PMID:9409831
- B4: B4<k01405> (recessive) PMID:9491068
- heca: heca<43> (recessive) PMID:8575315; heca<Fus-6-50> (recessive) PMID:9531534; heca<97> (recessive) PMID:8575315; 3 more
- Cka: Cka<05836> (recessive); Cka<s1883> (recessive)
- l(3)S024135: l(3)S024135<S024135> (recessive) PMID:9409831
- plph: plph<7B> (recessive) PMID:1551578
- Prosbeta2: Prosβ2<1> (dominant, heat sensitive) PMID:4349421
- MTPAP: MTPAP<C>
- p23: cPges<KO> (recessive) PMID:40344083
- l(3)R26: l(3)R26<1> PMID:825718
- l(2)44Dc (lethal (2) 44Dc): l(2)44Dc<1> PMID:10732682
- Eb1: Eb1<42S11> (recessive) PMID:15454540
- Inx2: Inx2<G0035>
- stg: stg<S041621> (recessive) PMID:9409832
- coro: coro<ex3> (recessive) PMID:15090595; coro<ex6> (recessive) PMID:15090595; coro<ex7> (recessive) PMID:15090595; 3 more
- mir-14 (mir-14 stem loop): mir-14<Δ1> PMID:12725740
- Bpt: Bpt<4> (recessive) PMID:1577196
- pbl: pbl<S054203a> (recessive) PMID:9409831; pbl<S054203a> (recessive) PMID:9409832; pbl<S029309> (recessive) PMID:9409831

Phenotype: some die during pupal stage
A phenotype of a population that is the death of a significant proportion of animals in that population during the pupal stage.
Identifier: FBcv:0002039
Parent terms: is a some die during P-stage
Child terms with annotated genes: majority die during pupal stage (33)
